Organism: Danio rerio
Source: FishEnrichr library GO Biological Process 2018
Set type: genes annotated to a Gene Ontology biological process

Genes (53):
- bhlhe40 (basic helix-loop-helix family, member e40)
- bhlhe41 (basic helix-loop-helix family, member e41)
- bmal1a (basic helix-loop-helix ARNT like 1a)
- cbfa2t2 (CBFA2/RUNX1 partner transcriptional co-repressor 2)
- cbfa2t3 (CBFA2/RUNX1 partner transcriptional co-repressor 3)
- cdkn1ba (cyclin dependent kinase inhibitor 1Ba)
- cdkn1bb (cyclin dependent kinase inhibitor 1Bb)
- cry2 (cryptochrome circadian regulator 2)
- dmbx1a (diencephalon/mesencephalon homeobox 1a)
- dpf2l (D4, zinc and double PHD fingers family 2, like)
- foxd3 (forkhead box D3)
- foxl1 (forkhead box L1)
- hes6 (hes family bHLH transcription factor 6)
- hey2 (hes related family bHLH transcription factor with YRPW motif 2)
- hif1ab (hypoxia inducible factor 1 subunit alpha b)
- inpp5ka (inositol polyphosphate-5-phosphatase Ka)
- inpp5kb (inositol polyphosphate-5-phosphatase Kb)
- insm1a (INSM transcriptional repressor 1a)
- jarid2b (jumonji and AT-rich interaction domain containing 2b)
- kat6a (lysine acetyltransferase 6A)
- kat6b (lysine acetyltransferase 6B)
- kat7a (lysine acetyltransferase 7a)
- kat7b (lysine acetyltransferase 7b)
- ldb2a (LIM domain binding 2a)
- ldb2b (LIM domain binding 2b)
- lhx1a (LIM homeobox 1a)
- nfyc (nuclear transcription factor Y, gamma)
- phf10 (PHD finger protein 10)
- riox1 (ribosomal oxygenase 1)
- ripply1 (ripply transcriptional repressor 1)
- ruvbl2 (RuvB-like AAA ATPase 2)
- si:ch211-132b12
- si:ch211-166g5
- si:ch73-299h12
- si:ch73-63e15
- si:dkey-210j14
- si:dkeyp-68b7
- six2b (SIX homeobox 2b)
- six3a (SIX homeobox 3a)
- six3b (SIX homeobox 3b)
- six4a (SIX homeobox 4a)
- six4b (SIX homeobox 4b)
- six5 (SIX homeobox 5)
- six6a (SIX homeobox 6a)
- six7 (SIX homeobox 7)
- six9 (SIX homeobox 9)
- smad9 (SMAD family member 9)
- stc1l (stanniocalcin 1, like)
- thraa (thyroid hormone receptor alpha a)
- wnt11 (wingless-type MMTV integration site family, member 11)
- zbtb14 (zinc finger and BTB domain containing 14)
- zgpat (zinc finger, CCCH-type with G patch domain)
- znf703 (zinc finger protein 703)

Set: six2a
